GO term: intraciliary transport involved in cilium assembly
Species: Macaca mulatta
Database: Gene Ontology annotations
Description: The bidirectional movement of large protein complexes along microtubules within a cilium that contributes to cilium assembly.
Identifier: GO:0035735
Parent terms: is a intraciliary transport; part of cilium assembly
Aspect: biological process
Evidence codes: IBA biological aspect of ancestor; IEA electronic annotation

Genes annotated directly (7):
- CEP131 (centrosomal protein 131): involved in, IBA; IEA
- DYNC2LI1 (dynein cytoplasmic 2 light intermediate chain 1): involved in, IEA; IBA
- IFT56 (intraflagellar transport 56): involved in, IBA
- IFT74 (intraflagellar transport 74): involved in, IBA; IEA
- IFT81 (intraflagellar transport 81): involved in, IEA
- PCM1 (pericentriolar material 1): involved in, IEA
- SSX2IP (SSX family member 2 interacting protein): involved in, IBA; IEA
